GO term: flavin adenine dinucleotide binding
Species: Candida albicans SC5314
Database: Gene Ontology annotations
Description: Binding to FAD, flavin-adenine dinucleotide, the coenzyme or the prosthetic group of various flavoprotein oxidoreductase enzymes, in either the oxidized form, FAD, or the reduced form, FADH2.
Identifier: GO:0050660
Synonyms: FAD or FADH2 binding; flavine-adenine dinucleotide binding
Parent terms: is a nucleotide binding; is a anion binding
Child terms with annotated genes: FAD binding (20)
Aspect: molecular function
Evidence codes: IBA biological aspect of ancestor; IEA electronic annotation

Genes annotated directly: enables, IEA (17):
- SMM1 (Smm1p)
- CAALFM_C209500WA (tRNA dihydrouridine synthase)
- MTO1 (tRNA modification protein)
- CAALFM_C207840WA (uncharacterized protein)
- GLT1 (glutamate synthase (NADH))
- COQ6 (putative N,N-dimethylaniline monooxygenase)
- DUS4 (tRNA dihydrouridine synthase)
- ERG1 (squalene monooxygenase)
- AIP2 (D-lactate dehydrogenase)
- CAALFM_CR08920WA (uncharacterized protein)
- ALO1 (D-arabinono-1,4-lactone oxidase)
- FMO2 (Fmo2p)
- CAALFM_CR07250CA (uncharacterized protein)
- IFK2 (Ifk2p)
- CAALFM_C202420CA (tRNA dihydrouridine synthase)
- SSP96 (Ssp96p)
- FMO1 (Fmo1p)

Genes annotated directly: enables, IEA; IBA (12):
- CAALFM_C100630WA (uncharacterized protein)
- CAALFM_C101190CA (N,N-dimethylaniline monooxygenase)
- CAALFM_C305840WA (uncharacterized protein)
- CAALFM_C604560WA (uncharacterized protein)
- DLD1 (Dld1p)
- DLD2 (D-lactate dehydrogenase)
- GLR1 (glutathione-disulfide reductase)
- LPD1 (dihydrolipoyl dehydrogenase)
- POX1 (Pox1p)
- POX1-3 (acyl-CoA oxidase)
- PXP2 (Pxp2p)
- SDH12 (Sdh12p)

Genes annotated directly: enables, IBA (11):
- ERV1 (flavin-linked sulfhydryl oxidase)
- CAALFM_C208100WA (uncharacterized protein)
- NCP1 (Ncp1p)
- MET10 (sulfite reductase subunit alpha)
- CAALFM_C200840WA (NAPDH-dependent diflavin reductase)
- CPD2
- CAALFM_C403190WA (uncharacterized protein)
- CAALFM_C701720WA (flavin-linked sulfhydryl oxidase)
- ILV2 (acetolactate synthase catalytic subunit)
- SDH1 (succinate dehydrogenase flavoprotein subunit)
- AIF1

Further genes annotated to more specific terms (15):
- YHB5 (Yhb5p)
- CAALFM_C103870CA (uncharacterized protein)
- CAALFM_C202230CA (uncharacterized protein)
- IFG3 (Ifg3p)
- PUT1 (proline dehydrogenase)
- CAALFM_CR07820WA (uncharacterized protein)
- CAALFM_C210460CA (methylenetetrahydrofolate reductase (NAD(P)H))
- YHB1 (Yhb1p)
- ERO1 (ER oxidoreductin)
- YHB4 (Yhb4p)
- BNA4 (kynurenine 3-monooxygenase)
- DAO1 (Dao1p)
- CAALFM_CR07940WA (uncharacterized protein)
- DAO2 (Dao2p)
- MET13 (methylenetetrahydrofolate reductase (NAD(P)H))
